# double-stranded DNA endonuclease activity

Organism: Xenopus tropicalis
Source: Gene Ontology annotations
Aspect: molecular function
Evidence codes: IBA biological aspect of ancestor

Catalysis of the hydrolysis of ester linkages within a double-stranded DNA molecule by creating internal breaks.

Genes annotated directly (1):
- rag1 (recombination activating gene 1): contributes to, IBA

Identifier: GO:1990238
Synonyms: double-stranded DNA endodeoxyribonuclease activity
Parent terms: is a DNA endonuclease activity; is a hydrolase activity, acting on ester bonds
